Organism: Homo sapiens
Source: Orphanet rare diseases and associated genes

Associated genes (2):
- FGFR1 (fibroblast growth factor receptor 1): disease-causing germline mutation(s), PMID:20301628
- FGFR2 (fibroblast growth factor receptor 2): disease-causing germline mutation(s) (gain of function), PMID:20301628

Disease: Pfeiffer syndrome type 1
Identifier: ORPHA:93258
Parent terms: is a Pfeiffer syndrome
